Transcription factor: ZNF880 (zinc finger protein 880)
Species: Homo sapiens
Database: ChEA3 tissue library, upper GI
Content: genes co-expressed with the factor in samples of this tissue

Co-expressed genes (300):
CES4A, CDHR4, TRIM45, EFHC1, RP11-340E6.1, SGK3, TMEM231, ARHGAP18, NEK5, PRR23C, TOGARAM2, ANKRD36BP2, CFAP44, CTD-3105H18.14, TLR5, DNAAF1, SLC30A4, CFAP47, RFX2, CIB4, NPM1P52, NPHP1, ARMC3, LRRIQ1, KCNG4,
HSPE1P25, ADGB, RP11-313J2.1, PCM1, AC026348.1, TMEM174, DNAI4, RP11-481N16.1, DNAH7, HYDIN, TMEM190, RP11-21M7.2, BPTF, KIF27, RABL2B, CLK3, MYCBPAP, RSPH10B, SRSF4, PRSS30P, SHC4, CDHR3, CFAP57, ZNF859P, AKAP9,
RP11-678L1.1, KATNBL1P6, ZNF562, RP11-175P19.2, BEST4, ODF2L, CCDC78, LAIR1, CFAP43, RPL29P2, ZBBX, DNAH10, INTU, ASB11, RPL19P18, NAALADL2, ANKK1, PTRH1, DNAH9, DLEC1, TFF3, AP006285.1, AP006285.2, EPB41L4B, CFAP91,
CLIC2, SNX15, CAPS, TMEM150C, CCDC17, HHLA2, AL645728.1, TTC34, LDLRAD1, LLPH, DNAI1, CFAP210, DNAJC5B, RP11-229A12.2, ASXL2, TMEM138, COMMD4, CD164L2, RP1, AGR3, C5AR1, POC1B, IGSF6, MPV17L, EFCAB5,
FXYD3, ZNF506, HSP90AB4P, PDCL3P4, RP11-175B9.2, CABP4, CCDC152, VAV1, DPP4, SLC16A6P1, RPS23P10, PRDM9, PTMAP4, CFAP251, AC009967.3, ZNF224, SNRPD2, ADARB2, ACY3, HCK, CNR2, LRRC71, RPSAP9, LIMS1, C2CD2L,
ZFP42, MRPL35, DTHD1, DYNC2H1, EXOG, C11orf16, AADAC, P3H1, NEK10, DRC3, RP11-1348G14.1, AP4S1, CD3G, YY2, CTD-2207L17.1, TTC23L, ANKRD66, PSENEN, LRRC74B, RP11-318G8.2, CFAP74, PTGIR, RP11-111M22.2, CCL15, ECT2L,
RGS22, IQUB, SIDT1, MYOM1, KDM4D, PLD4, DNAL4, MYLK3, MTPAP, RPL32P3, PHIP, RP11-2I17.1, PGBD2, RNF43, RP11-355K23B.1, EFCAB6, SIGLEC7, DZIP1L, PABPC3, AGMAT, RNF122, OXTR, RGS2, RPL36AP26, ZNF556,
CCDC198, RP11-350E12.5, FAM47E, CCDC180, SIRT4, RBM34, RNF39, KAT6B, MINDY4, MTND2P22, NME5, PNRC1, MEF2B, EFCAB3, RPS23P9, ZNF542P, HOGA1, C2orf81, RPSAP43, OR10R1P, ASB4, ANKUB1, MTND2P18, ZNF490, RP11-481E4.1,
RPGRIP1L, OGA, CLXN, ST6GALNAC3, CIMIP2A, FRG1CP, RP11-62E14.2, NAIP, STYXL2, CD33, RILPL2, ACSBG1, ABHD18, LSM3P5, RP11-569D9.5, MTRNR2L12, RXYLT1, MAP2K6, SH3GL3, BBOF1, DIO1, DRD2, C4orf36, ZNF613, SLC7A14,
C1QA, FAM153B, RPL21P120, ART3, CFAP100, GPR171, VNN3P, ZNF813, PSMG4, NXF3, RUFY2, EXOC5, SLC7A2, HNRNPA1P67, TTC21A, ITGAX, CTAGE15, DNAJC16, RP11-451O13.1, CTD-2315A10.2, RPL21P109, RPS29, RPL17P22, CFAP73, CEP57L1P1,
RP11-99A14.1, CES1, CD200R1L, SPAG6, CFAP221, DNAH12, OR6C4, RP11-93H12.3, RP11-678D18.1, AC245015.1, LGSN, NSUN6, MAT1A, LRRC10B, CCDC162P, AC009060.1, CFAP70, EVL, CSRNP2, RP11-446E24.4, RP13-75G22.1, RP11-159H3.1, TCF7L1, DAW1, DPY30,
TEFM, OR4A14P, FBXO48, VWA3A, RNASE4, RP5-827C21.1, TPCN2, ING1, GALM, CCDC30, EIF1AX, AK7, CTC-448F2.3, CYP46A1, RP11-543B16.1, VWA3B, KCTD9P4, RP11-440K22.1, ADRA1A, CCDC125, AKAP17A, PLXDC2, RP11-432F4.2, TMEM151B, GAPDHP39
